Organism: Homo sapiens
Source: SMPDB, Enrichment Map gene sets

Genes (16):
MIF, HAAO, GSTZ1, DBH, FAH, TYR, AOC1, DCT, DDC, HGD, GOT1, ALDH3A1, MAOA, COMT, ADH1A, PNMT

Pathway: Tyrosine Metabolism
Identifier: SMP0000006
